KBTBD7 (Homo sapiens): relations recorded in MSigDB transcription factor motif sets

KBTBD7 has its expression controlled by E2F1; E2F4; RB1; TFDP1; TFDP2.